# GOMF_SODIUM_DICARBOXYLATE_SYMPORTER_ACTIVITY

Organism: Homo sapiens
Source: MSigDB 2026.2.Hs, GO molecular function

sodium:dicarboxylate symporter activity

Members (8):
- SLC13A2 (solute carrier family 13 member 2)
- SLC13A3 (solute carrier family 13 member 3)
- SLC13A5 (solute carrier family 13 member 5)
- SLC1A1 (solute carrier family 1 member 1)
- SLC1A2 (solute carrier family 1 member 2)
- SLC1A3 (solute carrier family 1 member 3)
- SLC1A6 (solute carrier family 1 member 6)
- SLC1A7 (solute carrier family 1 member 7)

Exact source: GO:0017153
